Organism: Homo sapiens
Source: ChEA3 tissue library, other lower GI
Content: genes co-expressed with the factor in samples of this tissue

Co-expressed genes (300):
ZKSCAN8, RYK, RALGAPB, SEC24B, GTF3C4, EIF4G2, GSK3B, TEAD1, TNKS, TAB2, EFCAB14, MIA3, SEC23IP, MTMR2, RNF38, RFX7, RANBP9, ANKRD28, IARS1, SLC71A1, POGK, PRRC1, WDFY1, MEX3C, NSMAF,
XPO7, MAP3K7, BICRAL, COG6, SOCS5, ANKIB1, ATG2B, SEC24D, CCDC6, ZSCAN26, CTD-2010I16.1, CSRNP2, MARF1, WNK1, ZFYVE9, ICE1, TUSC3, POLR2M, SEC31A, WAC, WDR47, AFF4, OSBPL9, BMPR2, PAK2,
SPART, FOXJ3, CDK19, ITGB1, CAMSAP2, UBE4A, DESI2, C5orf22, DCTN4, NSF, CUL4B, MBNL2, CUL3, MCFD2, ATF2, TRAPPC11, QSER1, DDR2, ASXL2, FRS2, TNKS2, ZMYM4, BTBD1, SPIRE1, TMEM39A,
LATS1, RABEP1, UBXN2B, XPOT, MAPK8, MAML2, BPNT2, KPNA4, ADAM17, MED23, CACHD1, TSPYL5, SOS1, FNDC3A, RHBDD1, ARHGAP21, SEPTIN2, CDC42BPA, COPB1, PDS5A, UBTD2, TWSG1, RASA1, PDGFC, CEP120,
ZMYND11, TTC3, FAM171B, ADAM9, TASOR2, UBE2G1, RAB3GAP2, GSPT1, CSDE1, WASHC5, WDR48, YWHAQ, CDK13, TRIM44, FHIP2A, FKTN, INTS8, PLEKHA8, WWC2, ATP6V1C1, PRKCI, ACVR1, WDR26, SENP1, SLC71A2,
RARS2, TRIM37, DIP2B, ZNF318, EPC2, DNAJC13, KIDINS220, SPTLC1, ZBTB5, OCRL, CDC23, BLTP3B, XPO4, ITGAV, MTMR6, RNF150, ASAP2, FBXW11, ZFR, PTPN21, CDK14, CCSER2, NUP133, ADNP, LRCH2,
KLF12, MED14, RBM12, PSD3, APBB2, MEF2A, DCAF12, RAB22A, CEP170, LNPK, RCOR1, GOLGA5, EFR3A, BRD10, NCBP1, PRKD3, NIPAL2, ARCN1, SNX19, RAB23, CLOCK, IPO8, COPB2, MCMBP, TPM4,
PHTF2, TENT2, NEMP1, ZNF697, EIF4B, MAP2K4, COG3, RPS6KC1, FBXO38, ZNF12, USO1, HCFC2, MMGT1, PCNX4, ERMP1, GNA13, TOPBP1, UBQLN1, EPG5, TSEN15, TRIP12, ZFP28, RLIM, DIS3, SCAF8,
ROBO1, MAP4K5, TBC1D5, PTGR3, TCF12, SCYL2, ATP2B4, ELP1, PANX1, WASF3, ZBTB39, KCTD20, PBX1, PGM3, KLHDC10, DOCK1, INPP5F, CACNA2D1, ARNT, AKT3, TOR1AIP1, MOSPD2, SYNJ1, PSME4, MTMR1,
TMED8, ATE1, SMAD5, ZFX, PDE8A, TPP2, ATAD1, FGF2, UBP1, TANC1, ZNF41, PJA2, MBTPS2, ZC3H7A, C5orf15, KPNA1, AGO1, ZC3H11A, SPIN1, PKD2, VEZF1, SLC7A6, ECPAS, RB1, STRN,
UBQLN2, MTRR, IRS1, EIF4G3, SS18, KLHL9, FAN1, DDX47, EGFR, RPRD1B, TAF9B, MIB1, RC3H2, UBR1, RP11-792A8.3, ZNF45, OPA1, ZNF623, PPP3CB, GRSF1, ATP7A, CHM, ACAP2, AHCTF1, SLAIN2,
STAG1, EIF2AK2, MED13, ANAPC1, PIK3R4, HIPK1, AREL1, RNF169, PLRG1, RPRD1A, BRAF, NIN, SEL1L, SP3, PPP2R5C, SACS, ZYG11B, TMEM106B, RBBP9, MDFIC, FER, SCFD1, BICC1, KLHL11, AKAP11

Transcription factor: ATMIN (ATM interactor)
